limb ischemia
Drosophila melanogaster, Alliance of Genome Resources disease annotations

An ischemia that is characterized by low blood supply to tissues in the limb due to interruption in the arterial blood supply.

Identifier: DOID:0050852
Parent terms: is a ischemia
Evidence codes: IEA electronic annotation

Associated genes (11):
- CG1640 (uncharacterized protein): marker via orthology, IEA based on Gpt (Rno)
- Ho (Heme oxygenase): implicated via orthology, IEA based on Hmox1 (Rno)
- kdn (knockdown): implicated via orthology, IEA based on Cs (Rno)
- Nos (Nitric oxide synthase): marker via orthology, IEA based on Nos3 (Rno) | implicated via orthology, IEA based on NOS3 (Hsa), Nos3 (Rno)
- Gprk1 (G protein-coupled receptor kinase 1): implicated via orthology, IEA based on Grk2 (Rno)
- htl (heartless): marker via orthology, IEA based on Fgfr1 (Rno)
- CG14740 (uncharacterized protein): implicated via orthology, IEA based on Cs (Rno)
- Delta (delta): implicated via orthology, IEA based on DLL4 (Hsa)
- sima (similar): marker via orthology, IEA based on Hif1a (Rno)
- btl (breathless): marker via orthology, IEA based on Fgfr1 (Rno)
- Ets21C (Ets at 21C): implicated via orthology, IEA based on ETV2 (Hsa)
